Set: NUS1
Species: Homo sapiens
Database: Enrichr library BioPlex 2017
Set type: proteins that physically interact with the named protein or belong to its complex
Resource: http://bioplex.hms.harvard.edu/

Genes (20):
LRRTM1, PCDHAC2, EFNB2, APLNR, ACTB, ADGRG5, TCTN2, ZNRF4, PCDHA3, CDC50B, HSPA8, C5AR2, HLA-C, HLA-DPA1, PTGER3, CHRNA9, KCNC4, POTEI, SPINT2, DHDDS
